Organism: Homo sapiens
Source: Human Phenotype Ontology gene annotations

Genes with this phenotype in their diseases (1):
- FH: Fumaric aciduria (ORPHA:24, very frequent); fumaric aciduria (OMIM:606812, 1/1); hereditary leiomyomatosis and renal cell cancer (OMIM:150800)

Phenotype: Decreased fumarate hydratase activity
An abnormality of Krebs cycle metabolism that is characterized by a decreased rate of fumarate hydratase activity.
Identifier: HP:0003536
Parent terms: is a Abnormality of Krebs cycle metabolism
